# Simvastatin

Organism: Homo sapiens
Source: Harmonizome dataset DrugBank Drug Targets
Set type: drug
Association: protein-drug associations by manual literature curation
Measurement: association by literature curation

A fatty acid ester comprising a dihydroxyheptanoic acid unit condensed into a lactone; a partially reduced naphthalene structure; and a 2,2-dimethylbutyric acyl substituent at C17. It is used as a cholesterol-lowering and anti-cardiovascular disease drug. (Chemical Entities of Biological Interest Ontology, CHEBI_9150)

Genes (15):
- UGT2B7 (UDP glucuronosyltransferase family 2 member B7)
- UGT1A3 (UDP glucuronosyltransferase family 1 member A3)
- ITGB2 (integrin subunit beta 2)
- ABCB1 (ATP binding cassette subfamily B member 1)
- CYP2C19 (cytochrome P450 family 2 subfamily C member 19)
- CYP3A7 (cytochrome P450 family 3 subfamily A member 7)
- SLCO1B1 (solute carrier organic anion transporter family member 1B1)
- CYP3A5 (cytochrome P450 family 3 subfamily A member 5)
- SLCO1A2 (solute carrier organic anion transporter family member 1A2)
- HMGCR (3-hydroxy-3-methylglutaryl-CoA reductase)
- ABCC2 (ATP binding cassette subfamily C member 2)
- UGT1A1 (UDP glucuronosyltransferase family 1 member A1)
- CYP2B6 (cytochrome P450 family 2 subfamily B member 6)
- CYP2C8 (cytochrome P450 family 2 subfamily C member 8)
- CYP2C9 (cytochrome P450 family 2 subfamily C member 9)

Link: http://www.drugbank.ca/drugs/DB00641
